Organism: Homo sapiens
Source: Probes & Drugs

Targets (20):
- ADORA3 (adenosine A3 receptor): biochemical pActivity 4.89
- ADRB1 (adrenoceptor beta 1): biochemical pActivity 4.55
- CACNA1C (calcium voltage-gated channel subunit alpha1 C): biochemical pActivity 4.55
- CYP17A1 (cytochrome P450 family 17 subfamily A member 1): inhibitor; biochemical pActivity 6.21
- DRD2 (dopamine receptor D2): biochemical pActivity 5.05
- ESR1 (estrogen receptor 1): biochemical pActivity 5.4
- HMOX1 (heme oxygenase 1): biochemical pActivity 5.25
- HMOX2 (heme oxygenase 2): biochemical pActivity 4.49
- IDO1 (indoleamine 2,3-dioxygenase 1): biochemical pActivity 4.64
- KCNH2 (potassium voltage-gated channel subfamily H member 2): biochemical pActivity 6.0
- NR1I2 (nuclear receptor subfamily 1 group I member 2): biochemical pActivity 6.15
- NR3C1 (nuclear receptor subfamily 3 group C member 1): biochemical pActivity 4.8
- OPRK1 (opioid receptor kappa 1): biochemical pActivity 5.05
- PDE4D (phosphodiesterase 4D): biochemical pActivity 4.57
- PGR (progesterone receptor): biochemical pActivity 5.02
- PTGS1 (prostaglandin-endoperoxide synthase 1): biochemical pActivity 5.18
- SLC6A2 (solute carrier family 6 member 2): biochemical pActivity 4.82
- SLC6A3 (solute carrier family 6 member 3): biochemical pActivity 4.75
- SLC6A4 (solute carrier family 6 member 4): biochemical pActivity 4.89
- TBXA2R (thromboxane A2 receptor): biochemical pActivity 4.52

Compound: ISOCONAZOLE
